Gene list: SRSF10
Species: Homo sapiens
Database: Enrichr library huMAP
Set type: proteins that physically interact with the named protein or belong to its complex
Resource: http://proteincomplexes.org/

Genes (24):
- ACIN1 (apoptotic chromatin condensation inducer 1)
- ARGLU1 (arginine and glutamate rich 1)
- BCLAF1 (BCL2 associated transcription factor 1)
- DDX46 (DEAD-box helicase 46)
- LUC7L (LUC7 like)
- LUC7L3 (LUC7 like 3 pre-mRNA splicing factor)
- PNN (pinin, desmosome associated protein)
- PPIG (peptidylprolyl isomerase G)
- RBM39 (RNA binding motif protein 39)
- RNPS1 (RNA binding protein with serine rich domain 1)
- SREK1 (splicing regulatory glutamic acid and lysine rich protein 1)
- SRRM1 (serine and arginine repetitive matrix 1)
- SRRM2 (serine/arginine repetitive matrix 2)
- SRSF1 (serine and arginine rich splicing factor 1)
- SRSF3 (serine and arginine rich splicing factor 3)
- SRSF4 (serine and arginine rich splicing factor 4)
- SRSF5 (serine and arginine rich splicing factor 5)
- SRSF6 (serine and arginine rich splicing factor 6)
- SRSF7 (serine and arginine rich splicing factor 7)
- SRSF9 (serine and arginine rich splicing factor 9)
- THRAP3 (thyroid hormone receptor associated protein 3)
- TRA2A (transformer 2 alpha homolog)
- TRA2B (transformer 2 beta homolog)
- U2AF2 (U2 small nuclear RNA auxiliary factor 2)
